Organism: Canis lupus familiaris
Source: Gene Ontology annotations
Aspect: molecular function
Evidence codes: IBA biological aspect of ancestor; IEA electronic annotation; ISS sequence or structural similarity

Genes annotated directly (3):
- ACP4: enables, IBA; IEA
- PTEN: enables, IEA; ISS; IBA
- PALD1: enables, IBA

Genes annotated directly: enables, IEA (64):
- PTPMT1
- MTMR1 (myotubularin related protein 1)
- PTPN12
- PTPRT
- PTPN2
- PTPN23
- PTPRD
- MTMR4 (myotubularin related protein 4)
- SSH3
- PTPRB
- DUSP14
- PTPRM
- PTPRK
- PTPN1
- MTMR6 (myotubularin related protein 6)
- MTM1 (myotubularin 1)
- DUSP8
- DUSP23
- PGP
- CDC14B (cell division cycle 14B)
- DUSP10
- LOC102151298 (RNA/RNP complex-1-interacting phosphatase-like)
- MTMR14 (myotubularin related protein 14)
- PTPN20
- MTMR7 (myotubularin related protein 7)
- DUSP9
- RNGTT (RNA guanylyltransferase and 5'-phosphatase)
- LOC480264
- TIMM50 (translocase of inner mitochondrial membrane 50)
- A0A8I3PXN5
- MTMR2 (myotubularin related protein 2)
- DUSP11
- TNS2 (tensin 2)
- DUSP16
- EYA4
- LOC606856 (phosphatidylinositol 3,4,5-trisphosphate 3-phosphatase TPTE2)
- PTPN6
- PPP2CA
- PTPN4
- DUSP2
- DUSP12
- PTPRQ
- SSH1
- PTPDC1
- LOC100683481
- DUSP3
- DUSP19
- PTPRS
- DUSP6
- DUSP1
- DUSP4
- CDC25B (cell division cycle 25B)
- SSH2
- A0A8I3NNM4
- PTPRA
- DUSP5
- PTPRV
- DUSP26
- DUSP29
- PTPRN
- PTPN11
- DUSP13B
- PTPRR
- CDC14A (cell division cycle 14A)

Genes annotated directly: enables, IEA; IBA (31):
A0A8I3N0Q9, ACP1, CDC25A, CDC25C, CDKN3, DUSP15, DUSP18, DUSP21, DUSP22, EPM2A, EYA1, EYA2, EYA3, PTPN13, PTPN14, PTPN21, PTPN22, PTPN3, PTPN5, PTPN7, PTPN9, PTPRC, PTPRE, PTPRF, PTPRG,
PTPRH, PTPRJ, PTPRO, PTPRU, PTPRZ1, UBASH3B

GO term: protein tyrosine phosphatase activity
Catalysis of the reaction: protein tyrosine phosphate + H2O = protein tyrosine + phosphate.
Identifier: GO:0004725
Parent terms: is a phosphoprotein phosphatase activity
Child terms with annotated genes: non-membrane spanning protein tyrosine phosphatase activity (9); transmembrane receptor protein tyrosine phosphatase activity (1); MAP kinase tyrosine phosphatase activity (5)
